long-chain fatty acid biosynthetic process
Mus musculus, Gene Ontology annotations

The chemical reactions and pathways resulting in the formation of a long-chain fatty acid. A long-chain fatty acid has an aliphatic tail containing 13 to 22 carbons.

Identifier: GO:0042759
Synonyms: long-chain fatty acid anabolism; long-chain fatty acid biosynthesis; long-chain fatty acid formation; long-chain fatty acid synthesis
Parent terms: is a long-chain fatty acid metabolic process; is a fatty acid biosynthetic process
Child terms with annotated genes: hepoxilin biosynthetic process (11); palmitic acid biosynthetic process (1); leukotriene A4 biosynthetic process (1); lipoxin A4 biosynthetic process (3); lipoxin B4 biosynthetic process (1)
Aspect: biological process
Evidence codes: IBA biological aspect of ancestor; IEA electronic annotation; IMP mutant phenotype; ISO sequence orthology; ISS sequence or structural similarity

Genes annotated directly (10):
- Acsbg1 (acyl-CoA synthetase bubblegum family member 1): involved in, IBA; ISO
- Acsbg2 (acyl-CoA synthetase bubblegum family member 2): involved in, IBA
- Asah2 (N-acylsphingosine amidohydrolase 2): involved in, IBA
- Elovl6 (ELOVL fatty acid elongase 6): involved in, ISS; IEA; ISO
- Fads1 (fatty acid desaturase 1): acts upstream of or within, ISO
- Gstm4 (glutathione S-transferase, mu 4): involved in, ISS; IEA; ISO
- Ltc4s (leukotriene C4 synthase): involved in, IEA; ISO
- Myo5a (myosin VA): acts upstream of or within, IMP PMID:1150661
- Plp1 (proteolipid protein (myelin) 1): acts upstream of or within, IMP PMID:1150661
- Qki (quaking, KH domain containing RNA binding): acts upstream of or within, IMP PMID:1150661

Further genes annotated to more specific terms (13):
Aloxe3, Gstm7, Gstp2, Alox5, Alox15, Gstm1, Acot7, Alox12b, Gstp3, Gstp1, Alox8, Gstm2, Alox12
